Organism: Rattus norvegicus
Source: Gene Ontology annotations
Aspect: molecular function
Evidence codes: IEA electronic annotation; ISO sequence orthology

Genes annotated directly (1):
- Slc25a17 (solute carrier family 25 member 17): enables, IEA; ISO

GO term: FMN transmembrane transporter activity
Enables the directed movement of flavine mononucleotide (FMN) from one side of a membrane to the other.
Identifier: GO:0044610
Synonyms: flavine mononucleotide transmembrane transporter activity
Parent terms: is a nucleotide transmembrane transporter activity; is a carbohydrate derivative transmembrane transporter activity
